Organism: Homo sapiens
Source: Human Phenotype Ontology gene annotations

Genes with this phenotype in their diseases (4):
- LIFR (LIF receptor subunit alpha): Stüve-Wiedemann syndrome 1 (OMIM:601559)
- POP1 (POP1 ribonuclease P/MRP subunit): anauxetic dysplasia 2 (OMIM:617396)
- B3GALT6 (beta-1,3-galactosyltransferase 6): Ehlers-Danlos syndrome, spondylodysplastic type, 2 (OMIM:615349, 4/4); spondyloepimetaphyseal dysplasia with joint laxity, type 1, with or without fractures (OMIM:271640, 7/7)
- FLNB (filamin B): Boomerang dysplasia (OMIM:112310)

Phenotype: Hypoplastic iliac body
Underdevelopment of the body of ilium.
Identifier: HP:0008824
Synonyms: Hypoplastic iliac bodies; Small iliac bodies
Parent terms: is a Hypoplastic ilia
